PD218730
Homo sapiens, Probes & Drugs

Targets (4):
- CA1 (carbonic anhydrase 1): biochemical pActivity 7.5
- CA12 (carbonic anhydrase 12): biochemical pActivity 9.23
- CA2 (carbonic anhydrase 2): biochemical pActivity 9.21
- RORC (RAR related orphan receptor C): biochemical pActivity 4.45
